mitotic recombination
Bos taurus, Gene Ontology annotations

The exchange, reciprocal or nonreciprocal, of genetic material between one DNA molecule and a homologous DNA region that occurs during mitotic cell cycles.

Identifier: GO:0006312
Parent terms: is a DNA recombination
Child terms with annotated genes: telomere maintenance via recombination (9); resolution of mitotic recombination intermediates (4)
Aspect: biological process
Evidence codes: IBA biological aspect of ancestor; IEA electronic annotation; ISS sequence or structural similarity

Genes annotated directly (1):
- ERCC1 (ERCC excision repair 1, endonuclease non-catalytic subunit): involved in, IEA; ISS; IBA

Genes annotated directly: involved in, IBA (4):
MSH2, RAD51, DMC1, ERCC4

Further genes annotated to more specific terms (9):
- RAD51C (RAD51 paralog C)
- XRCC3 (X-ray repair cross complementing 3)
- EME1 (essential meiotic structure-specific endonuclease 1)
- TEP1 (telomerase associated protein 1)
- NSMCE2 (NSE2 (MMS21) homolog, SMC5-SMC6 complex SUMO ligase)
- BRCA2 (BRCA2 DNA repair associated)
- MUS81 (MUS81 structure-specific endonuclease subunit)
- GEN1 (GEN1 Holliday junction 5' flap endonuclease)
- RAD50 (RAD50 double strand break repair protein)
